Organism: Mus musculus (genes given as human orthologs)
Source: Harmonizome dataset Allen Brain Atlas Adult Mouse Brain Tissue Gene Expression Profiles
Set type: tissue
Association: gene-tissue associations by differential expression of gene across tissues
Measurement: gene expression by in situ hybridization

High expression (140):
- CGAS (cyclic GMP-AMP synthase)
- EXD1 (exonuclease 3'-5' domain containing 1)
- AWAT2 (acyl-CoA wax alcohol acyltransferase 2)
- LMLN (leishmanolysin like peptidase)
- LRRC61 (leucine rich repeat containing 61)
- PLCXD3 (phosphatidylinositol specific phospholipase C X domain containing 3)
- MOS (MOS proto-oncogene, serine/threonine kinase)
- CXCL2 (C-X-C motif chemokine ligand 2)
- TEX36 (testis expressed 36)
- SLC13A1 (solute carrier family 13 member 1)
- DNAH8 (dynein axonemal heavy chain 8)
- LOC100506944
- GPR20 (G protein-coupled receptor 20)
- CETN1 (centrin 1)
- NIPAL2 (NIPA like domain containing 2)
- IPO11 (importin 11)
- RCE1 (Ras converting CAAX endopeptidase 1)
- SLC37A2 (solute carrier family 37 member 2)
- MSC (musculin)
- ITGAD (integrin subunit alpha D)
- MPL (MPL proto-oncogene, thrombopoietin receptor)
- MMP27 (matrix metallopeptidase 27)
- WDR75 (WD repeat domain 75)
- MBOAT1 (membrane bound glycerophospholipid O-acyltransferase 1)
- CEP43 (centrosomal protein 43)
- INVS (inversin)
- COMMD9 (COMM domain containing 9)
- PTGER2 (prostaglandin E receptor 2)
- GJD3 (gap junction protein delta 3)
- SLC9B2 (solute carrier family 9 member B2)
- SLFNL1 (schlafen like 1)
- GIMAP6 (GTPase, IMAP family member 6)
- SNTB2 (syntrophin beta 2)
- XPNPEP2 (X-prolyl aminopeptidase 2)
- EVA1C (eva-1 homolog C)
- GORAB (golgin, RAB6 interacting)
- DLX4 (distal-less homeobox 4)
- APOC4 (apolipoprotein C4)
- NPFF (neuropeptide FF-amide peptide precursor)
- TCERG1 (transcription elongation regulator 1)
- RPL12 (ribosomal protein L12)
- VPS33B (VPS33B late endosome and lysosome associated)
- IGSF6 (immunoglobulin superfamily member 6)
- TMEM154 (transmembrane protein 154)
- CPA5 (carboxypeptidase A5)
- PAX5 (paired box 5)
- MAP3K13 (mitogen-activated protein kinase kinase kinase 13)
- YWHAZ (tyrosine 3-monooxygenase/tryptophan 5-monooxygenase activation protein zeta)
- BLOC1S6 (biogenesis of lysosomal organelles complex 1 subunit 6)
- RHAG (Rh associated glycoprotein)
- FREY1 (Frey regulator of sperm-oocyte fusion 1)
- SPACA9 (sperm acrosome associated 9)
- NMRK2 (nicotinamide riboside kinase 2)
- CCDC89 (coiled-coil domain containing 89)
- PCNP (PEST proteolytic signal containing nuclear protein)
- PMS1 (PMS1 homolog 1, mismatch repair system component)
- TRMT10C (tRNA methyltransferase 10C, mitochondrial RNase P subunit)
- CLPTM1L (CLPTM1 like)
- RTKN2 (rhotekin 2)
- NPM3 (nucleophosmin/nucleoplasmin 3)
- PPARA (peroxisome proliferator activated receptor alpha)
- KCNK5 (potassium two pore domain channel subfamily K member 5)
- DNAI1 (dynein axonemal intermediate chain 1)
- IGHMBP2 (immunoglobulin mu DNA binding protein 2)
- CRYGD (crystallin gamma D)
- SCGB3A2 (secretoglobin family 3A member 2)
- PCCA (propionyl-CoA carboxylase subunit alpha)
- RINL (Ras and Rab interactor like)
- PCDHB3 (protocadherin beta 3)
- FAM169A (family with sequence similarity 169 member A)
- E2F2 (E2F transcription factor 2)
- TRPM7 (transient receptor potential cation channel subfamily M member 7)
- NFKBIB (NFKB inhibitor beta)
- TH (tyrosine hydroxylase)
- SHD (Src homology 2 domain containing transforming protein D)
- AP2S1 (adaptor related protein complex 2 subunit sigma 1)
- FLYWCH1 (FLYWCH-type zinc finger 1)
- SLC22A15 (solute carrier family 22 member 15)
- EPHA10 (EPH receptor A10)
- MASTL (microtubule associated serine/threonine kinase like)
- ZNF420 (zinc finger protein 420)
- AGTR2 (angiotensin II receptor type 2)
- SEC24A (SEC24 homolog A, COPII component)
- RANBP6 (RAN binding protein 6)
- NPAS1 (neuronal PAS domain protein 1)
- PPP2R3A (protein phosphatase 2 regulatory subunit B''alpha)
- LIX1 (limb and CNS expressed 1)
- RBPJL (recombination signal binding protein for immunoglobulin kappa J region like)
- IL33R (interleukin 33 receptor)
- UBQLN2 (ubiquilin 2)
- GCH1 (GTP cyclohydrolase 1)
- GSDME (gasdermin E)
- GLTPD2 (glycolipid transfer protein domain containing 2)
- OR52H1 (olfactory receptor family 52 subfamily H member 1)
- PDCD2L (programmed cell death 2 like)
- S100A9 (S100 calcium binding protein A9)
- SHOC1 (shortage in chiasmata 1)
- NBR1 (NBR1 autophagy cargo receptor)
- CUBN (cubilin)
- RAB3GAP1 (RAB3 GTPase activating protein catalytic subunit 1)
- SPG7 (SPG7 matrix AAA peptidase subunit, paraplegin)
- OR4C3 (olfactory receptor family 4 subfamily C member 3)
- KCNK9 (potassium two pore domain channel subfamily K member 9)
- UGDH (UDP-glucose 6-dehydrogenase)
- PLD2 (phospholipase D2)
- GPR139 (G protein-coupled receptor 139)
- CCDC157 (coiled-coil domain containing 157)
- TEX56P (testis expressed 56, pseudogene)
- GPR183 (G protein-coupled receptor 183)
- SLX4IP (SLX4 interacting protein)
- CCR10 (C-C motif chemokine receptor 10)
- CCP110 (centriolar coiled-coil protein 110)
- EN1 (engrailed homeobox 1)
- VAV1 (vav guanine nucleotide exchange factor 1)
- SLC4A9 (solute carrier family 4 member 9)
- MED1 (mediator complex subunit 1)
- CDC7 (cell division cycle 7)
- ZNF384 (zinc finger protein 384)
- DOP1A (DOP1 leucine zipper like protein A)
- ERGIC2 (ERGIC and golgi 2)
- APOH (apolipoprotein H)
- SNX13 (sorting nexin 13)
- DESI2 (desumoylating isopeptidase 2)
- IL1B (interleukin 1 beta)
- GPR75 (G protein-coupled receptor 75)
- FAM135A (family with sequence similarity 135 member A)
- EMC8 (ER membrane protein complex subunit 8)
- NEUROD4 (neuronal differentiation 4)
- PTPN11 (protein tyrosine phosphatase non-receptor type 11)
- ATPSCKMT (ATP synthase c subunit lysine N-methyltransferase)
- AP1M2 (adaptor related protein complex 1 subunit mu 2)
- PAFAH1B3 (platelet activating factor acetylhydrolase 1b catalytic subunit 3)
- FYTTD1 (forty-two-three domain containing 1)
- ALDH1L1 (aldehyde dehydrogenase 1 family member L1)
- CHRNB3 (cholinergic receptor nicotinic beta 3 subunit)
- TPRG1 (tumor protein p63 regulated 1)
- ZNF267 (zinc finger protein 267)
- KCNJ2 (potassium inwardly rectifying channel subfamily J member 2)
- UBE2U (ubiquitin conjugating enzyme E2 U)
- VMO1 (vitelline membrane outer layer 1 homolog)

Low expression (163):
ADAMTS8, G2E3, ADAMTS15, PCDHGB3, SLC7A7, PCDHGB2, RFX2, CENPI, PLEK, LIPN, ANKDD1B, ALKBH1, STRC, NSMCE1, IGFBP1, LY96, QRFP, MKRN1, FGF17, RDH5, SOCS6, PKD1L3, PRELID2, NRAS, CFLAR,
MYBPC2, HOXD13, TAS2R41, RBP1, OR51A7, FAM162B, PSMD8, P2RX2, THEMIS, HDC, SPMIP8, PRSS58, LARP1, MYH3, CSRP2, HOXB3, ADAMTS18, STXBP2, SERP1, DDX3Y, TXNDC2, CCNB2, CDH26, ORC5, GEMIN4,
MUC13, FOXO1, CEP112, CLCA4, C6orf15, NALCN, CD320, IZUMO1, AMPD1, TIAM2, GCNT1, ISLR2, CCT6B, CRIP1, DMRTA1, FNDC3B, CA13, SPACA1, HIPK4, PRDX6, CLDN10, PGBDF, FBXO6, CAPG, UMOD,
DNAH2, KDM8, SLC35D2, FBXO17, IQCF5, NXNL2, SLC46A1, RAMP1, BSX, IFT43, PSMB10, IL5RA, SACK1E, P2RY1, SLC4A11, F10, SEC31B, INHBC, JMJD8, NPPC, SKA1, NME8, FOXC1, CFAP54, ETFBKMT,
MATN2, DUSP23, DCPH1, POLR2G, JPT2, TCTN2, LKAAEAR1, BLVRB, TIPE1, MPIG6B, OOSP2, NR2C2AP, C1orf74, PCK2, ALPI, DPYD, ADI1, FAIM, FGFBP3, PKHD1, IFI44L, GK, CINP, OR2C1, EGFL6,
CPNE2, DSCAM, ZIC1, ZPBP, EIF4EBP2, DENND10, P2RY6, CLDN18, RAG1, AP4M1, UGT2B10, TAB2, KRCC1, CYP2U1, KRT32, HBP1, CIB4, SMCO2, PRSS41, KRT28, FOXS1, MAGEB1, PTPRR, SAXO2, ACAP3,
CYSLTR2, SYCP2, HEG1, OR9Q1, MORN3, WFDC9, BRPF3, CHIA, MIER2, FGF2, MRGPRX2, GAL3ST3, ZNF286A

Gene list: reticular formation of basal m2
